Organism: Homo sapiens
Source: ChEA3 tissue library, muscle
Content: genes co-expressed with the factor in samples of this tissue

Co-expressed genes (300):
RP11-343C2.11 CCDC124 UBE2M ERAL1 EXOSC5 EIF1 SGF29 NOC4L RTN2 TUT1 PARD6A MAP7D1 GMPR RAD23A IFRD2 NAA80 MRPS15 CD79B BLVRB USP39 MSL3 LENG1 HMCES GPS1 TRIP10
COPS6 TJAP1 PMVK FHL3 NTMT1 CRACDL STK25 DNAJA3 RNF167 TRPT1 UBE2F DHRS11 TUFM CCDC22 ATP5MF-PTCD1 KRI1 KAT5 MRPL53 KHK FXR2 C19orf47 COX7A1 RNF220 MRM3 SHARPIN
POLL TOM1 ARAF STOML2 SPAG7 FIS1 CAMTA2 ALKBH3 TERF2 UQCRC1 TDRKH FUZ NECAB3 CHRAC1 TMEM120A EIF2B3 CCDC47 WDR25 MTMR14 RNPEPL1 GAMT SNHG28 TACO1 SLC2A4RG BCL7B
BCKDHA PCIF1 LSM10 MED24 MAPRE3 SLC35A4 GTF3C6 KEAP1 DBNDD2 HAGH SGTA PQBP1 NPEPL1 ZAP70 POLR2J SHLD1 ARPC5L KLC2 HEXIM2 AURKC ECSIT CACNG6 NUBP1 SCAMP3 IMP4
TRMT61B EMC6 YJU2 HECTD3 TIMM44 ULK3 ZNF76 PEX14 SAMM50 PMF1-BGLAP DHPS LRRC23 QDPR OPTN SMDT1 RNF123 DNAJC4 WDTC1 RBM17 PDK2 ECH1 FHOD1 HMBS MRPL38 TLE5
UBL7 SLC2A8 RNF31 GRK2 CFAP46 CUEDC2 CDK5RAP1 DMAP1 BANF1 PDAP1 BECN1 TMEM143 TFEB CHRNB1 TRAP1 MYH14 YBX3 MRPL15 MAP2K3 DUS1L FAM89B DEDD CTDNEP1 MRPS24 ZNF784
MLST8 UQCR10 TMEM11 OCEL1 TXN2 GSK3A KIF17 MSRB1 ABLIM2 FOXRED1 PRCC TUSC2 WBP2 PDE4A PSMF1 MAPKAPK3 MDH2 EEFSEC MRPL2 MARK4 ECHS1 SDR39U1 MAP2K7 CAMK2B PDCD2L
PYCR2 POLR3GL MON1A STUB1 SRPK3 NLRX1 CLTB TAFAZZIN PATL1 SPATA2 REXO4 CISD3 TMEM161A TMEM203 HRAS PIH1D1 RPUSD4 SLN UNG SLC25A42 CACNG1 HOXC10 ACADS SP2 CDK11B
IDH3G UBQLN4 TECR RANBP10 CCDC92 SCN1B ATP5MC2 EIF2B4 MAP3K10 TMEM186 MAPKAPK2 MEF2D CARM1 CTF1 IPO13 CLPP FASTK ACTR5 ACADVL HSPB2 MRPL4 ZNF524 PAM16 HCCS LTAP1
MUL1 TBC1D17 TWF2 GTPBP6 HIRIP3 TMEM177 MAF1 DECR2 SSU72 MIF4GD RSAD1 UCKL1 SIRT2 TMEM205 RASAL3 ALDH4A1 MRPL10 PRUNE1 PRMT1 ASB12 RNF126 UCK1 RPP25L PPP1R3F NKAIN1
TSNARE1 MRPL12 RTF2 DCTPP1 ZNF511 DBNDD1 FXYD1 MLX ST3GAL3 MYPOP MCAT MRPL16 ART5 HEXD POLRMT RAMP1 TMED1 INTS11 TBX1 SH2B2 C6orf136 TESK1 ZC3HC1 HCFC1R1 AVPR2
MAOB MAMSTR PARL GSTM4 EIF4EBP3 HDAC11 SNRNP25 LIN7B GAL3ST1 FRS3 DDX28 DYNLL2 REPIN1 ELAC2 NMNAT3 MTRR ADPRS SH3GL1P3 BCKDK UBALD2 SURF1 CTSF ARX LRRC20 PCMT1

Transcription factor: DNTTIP1 (deoxynucleotidyltransferase terminal interacting protein 1)
